absent ectoderm
Mus musculus, Mouse Genome Informatics, Mammalian Phenotype annotations of single-gene genotypes

absence of the outer of the three primary germ layers of the embryo (the others being mesoderm and endoderm) that originates in the epiblast and is formed during gastrulation

Identifier: MP:0013216
Synonyms: absence of ectoderm; failure of ectoderm formation
Parent terms: is a abnormal ectoderm morphology

Genes whose perturbation gives this phenotype (1):
- Smad2 (SMAD family member 2): Smad2<tm1Rob>/Smad2<tm1Rob> PMID:9529255
